# NAD+-dinitrogen-reductase ADP-D-ribosyltransferase activity

Organism: Canis lupus familiaris
Source: Gene Ontology annotations
Aspect: molecular function
Evidence codes: IEA electronic annotation

Catalysis of the reaction: NAD+ + [dinitrogen reductase] = nicotinamide + ADP-D-ribosyl-[dinitrogen reductase].

Genes annotated directly (1):
- NEURL4 (neuralized E3 ubiquitin protein ligase 4): enables, IEA

Identifier: GO:0030701
Synonyms: NAD-dinitrogen-reductase ADP-D-ribosyltransferase activity
Parent terms: is a pentosyltransferase activity
